# rna interference

Organism: Homo sapiens
Source: Harmonizome dataset GO Biological Process Annotations 2015
Set type: biological process

The process in which double-stranded RNAs silence cognate genes. Involves posttranscriptional gene inactivation ('silencing') both of transgenes or dsRNA introduced into a germline, and of the host gene(s) homologous to the transgenes or dsRNA. This silencing is triggered by the introduction of transgenes or double-stranded RNA (dsRNA), and can occur through a specific decrease in the level of mRNA, or by negative regulation of translation, of both host genes and transgenes. (Gene Ontology, GO_0016246)

Genes (1):
CELF1

Link: http://amigo.geneontology.org/amigo/term/GO:0016246
